Organism: Mus musculus
Source: Gene Ontology annotations
Aspect: biological process
Evidence codes: IMP mutant phenotype

Genes annotated directly (3):
- Ar (androgen receptor): acts upstream of or within, IMP PMID:14676301
- Pgr (progesterone receptor): acts upstream of or within, IMP PMID:10733525
- Wnt4 (WNT family member 4): acts upstream of or within, IMP PMID:10733525

GO term: tertiary branching involved in mammary gland duct morphogenesis
The branching process in which the mammary gland ducts form tertiary branches off of the secondary branches as part of diestrus and pregnancy.
Identifier: GO:0060748
Parent terms: is a developmental process involved in reproduction; part of mammary gland branching involved in pregnancy
